# smooth muscle cell chemotaxis

Organism: Sus scrofa
Source: Gene Ontology annotations
Aspect: biological process
Evidence codes: IEA electronic annotation

The directed movement of a smooth muscle cell in response to an external stimulus.

Genes annotated directly (1):
- PDGFRB (platelet derived growth factor receptor beta): involved in, IEA

Identifier: GO:0071670
Parent terms: is a smooth muscle cell migration; is a cell chemotaxis
